Organism: Saccharomyces cerevisiae
Source: YeastEnrichr library GO Biological Process 2018
Set type: genes annotated to a Gene Ontology biological process

Genes (66):
MRPL31, MRP21, MRPL3, PTH4, MRP20, PPE1, MRPL8, RSM25, RML2, MRPL10, YDR341C, MRPL20, AEP2, MRP2, SLS1, MRP4, MRPL25, MRP49, HTS1, MRPL6, RSM24, MRPL19, RSM7, MRPL1, MRPL17,
MMF1, RTC6, MRPL27, MEF1, MNP1, AEP3, MHR1, MRPL13, MRP1, MRPS5, ISM1, PTH1, MRP7, RSM23, IMG1, MRPL23, MRPL28, PET123, MRP51, MRPS8, MRPL22, MRPL9, RSM28, MRPL11, MRPL15,
MEF2, RSM27, MRF1, MSR1, IMG2, TUF1, RRF1, RSM22, MRPL7, RSM26, MRPL24, TYS1, MRPL4, MRPL32, MRPL16, VAR1

Gene set: mitochondrial translation (GO:0032543)
